# primary triglyceride deposit cardiomyovasculopathy

Organism: Homo sapiens
Source: GenCC gene-disease validity submissions

Genes (1):
- PNPLA2 (patatin like domain 2, triacylglycerol lipase): supportive (autosomal recessive, Orphanet) PMID:29539587 PMID:31186072

Identifier: MONDO:0035423
